Relations of Homo sapiens LINC00518 in MSigDB transcription factor motif sets, through Pathway Commons

LINC00518 has its expression controlled by LEF1.